Organism: Mus musculus
Source: miEAA, KEGG mature

microRNAs (241):
mmu-let-7a-5p, mmu-let-7b-5p, mmu-let-7c-5p, mmu-let-7d-5p, mmu-let-7e-5p, mmu-let-7f-5p, mmu-let-7g-5p, mmu-let-7i-5p, mmu-miR-101a-3p, mmu-miR-101c, mmu-miR-103-3p, mmu-miR-105, mmu-miR-106a-5p, mmu-miR-106b-5p, mmu-miR-107-3p, mmu-miR-1187, mmu-miR-1188-5p, mmu-miR-1192, mmu-miR-1195, mmu-miR-1199-5p, mmu-miR-122-5p, mmu-miR-124-3p, mmu-miR-125b-5p, mmu-miR-1264-3p, mmu-miR-126a-5p,
mmu-miR-128-3p, mmu-miR-129-1-3p, mmu-miR-129-2-3p, mmu-miR-129-5p, mmu-miR-1306-5p, mmu-miR-133a-3p, mmu-miR-135a-5p, mmu-miR-135b-5p, mmu-miR-136-5p, mmu-miR-138-5p, mmu-miR-139-5p, mmu-miR-140-5p, mmu-miR-141-3p, mmu-miR-142a-5p, mmu-miR-146a-3p, mmu-miR-146a-5p, mmu-miR-148a-3p, mmu-miR-148b-3p, mmu-miR-149-5p, mmu-miR-150-5p, mmu-miR-152-3p, mmu-miR-15a-5p, mmu-miR-15b-5p, mmu-miR-16-5p, mmu-miR-17-5p,
mmu-miR-181a-5p, mmu-miR-181b-5p, mmu-miR-1839-5p, mmu-miR-186-5p, mmu-miR-188-5p, mmu-miR-1896, mmu-miR-1897-3p, mmu-miR-1897-5p, mmu-miR-1904, mmu-miR-1906, mmu-miR-1907, mmu-miR-190a-5p, mmu-miR-1941-5p, mmu-miR-1943-5p, mmu-miR-1952, mmu-miR-1954, mmu-miR-195a-5p, mmu-miR-1961, mmu-miR-196a-5p, mmu-miR-196b-5p, mmu-miR-1971, mmu-miR-1981-5p, mmu-miR-199a-3p, mmu-miR-199b-3p, mmu-miR-19a-3p,
mmu-miR-19b-3p, mmu-miR-200b-3p, mmu-miR-200c-3p, mmu-miR-204-5p, mmu-miR-205-5p, mmu-miR-20a-5p, mmu-miR-210-3p, mmu-miR-214-3p, mmu-miR-216a-5p, mmu-miR-216b-5p, mmu-miR-217-5p, mmu-miR-21a-5p, mmu-miR-221-3p, mmu-miR-223-3p, mmu-miR-23a-3p, mmu-miR-24-3p, mmu-miR-26a-5p, mmu-miR-26b-5p, mmu-miR-27a-3p, mmu-miR-290a-5p, mmu-miR-291a-3p, mmu-miR-292a-5p, mmu-miR-294-3p, mmu-miR-295-3p, mmu-miR-296-3p,
mmu-miR-297a-5p, mmu-miR-297b-5p, mmu-miR-297c-5p, mmu-miR-298-5p, mmu-miR-301b-3p, mmu-miR-302a-3p, mmu-miR-302b-3p, mmu-miR-302d-3p, mmu-miR-3058-5p, mmu-miR-3064-3p, mmu-miR-3064-5p, mmu-miR-3069-3p, mmu-miR-3082-5p, mmu-miR-3085-3p, mmu-miR-3087-3p, mmu-miR-3089-5p, mmu-miR-3095-3p, mmu-miR-3097-3p, mmu-miR-3098-3p, mmu-miR-3099-3p, mmu-miR-30e-5p, mmu-miR-3100-3p, mmu-miR-3102-3p, mmu-miR-3105-3p, mmu-miR-3105-5p,
mmu-miR-3106-5p, mmu-miR-3110-5p, mmu-miR-322-5p, mmu-miR-323-5p, mmu-miR-324-3p, mmu-miR-329-3p, mmu-miR-33-5p, mmu-miR-331-5p, mmu-miR-335-3p, mmu-miR-337-3p, mmu-miR-339-5p, mmu-miR-340-5p, mmu-miR-344d-3p, mmu-miR-344e-3p, mmu-miR-3470b, mmu-miR-3473c, mmu-miR-3473d, mmu-miR-34a-5p, mmu-miR-34b-5p, mmu-miR-351-5p, mmu-miR-3572-3p, mmu-miR-362-3p, mmu-miR-362-5p, mmu-miR-363-5p, mmu-miR-369-3p,
mmu-miR-370-3p, mmu-miR-374b-5p, mmu-miR-377-3p, mmu-miR-378a-3p, mmu-miR-410-3p, mmu-miR-421-5p, mmu-miR-423-3p, mmu-miR-425-5p, mmu-miR-429-3p, mmu-miR-448-3p, mmu-miR-449a-5p, mmu-miR-451a, mmu-miR-466a-5p, mmu-miR-466b-3p, mmu-miR-466c-3p, mmu-miR-466d-5p, mmu-miR-466e-5p, mmu-miR-466f-3p, mmu-miR-466h-5p, mmu-miR-466i-3p, mmu-miR-466i-5p, mmu-miR-466j, mmu-miR-466k, mmu-miR-466l-3p, mmu-miR-466l-5p,
mmu-miR-466m-3p, mmu-miR-466m-5p, mmu-miR-466n-5p, mmu-miR-466o-3p, mmu-miR-466p-3p, mmu-miR-466p-5p, mmu-miR-466q, mmu-miR-467a-5p, mmu-miR-467f, mmu-miR-471-3p, mmu-miR-488-3p, mmu-miR-489-3p, mmu-miR-495-3p, mmu-miR-497a-5p, mmu-miR-499-5p, mmu-miR-501-5p, mmu-miR-503-5p, mmu-miR-511-5p, mmu-miR-5110, mmu-miR-5125, mmu-miR-5127, mmu-miR-5135, mmu-miR-541-5p, mmu-miR-542-3p, mmu-miR-546,
mmu-miR-590-3p, mmu-miR-665-3p, mmu-miR-666-3p, mmu-miR-667-3p, mmu-miR-668-3p, mmu-miR-669c-3p, mmu-miR-669f-3p, mmu-miR-669g, mmu-miR-669i, mmu-miR-669j, mmu-miR-669m-5p, mmu-miR-671-5p, mmu-miR-672-3p, mmu-miR-673-5p, mmu-miR-674-5p, mmu-miR-681, mmu-miR-693-5p, mmu-miR-697, mmu-miR-706, mmu-miR-709, mmu-miR-712-5p, mmu-miR-717, mmu-miR-758-3p, mmu-miR-760-5p, mmu-miR-761,
mmu-miR-762, mmu-miR-764-5p, mmu-miR-7a-1-3p, mmu-miR-7a-2-3p, mmu-miR-7a-5p, mmu-miR-7b-5p, mmu-miR-876-5p, mmu-miR-878-3p, mmu-miR-883a-3p, mmu-miR-883b-3p, mmu-miR-9-5p, mmu-miR-92a-2-5p, mmu-miR-93-5p, mmu-miR-935, mmu-miR-98-5p, mmu-miR-99b-5p

microRNA set: Amyotrophic lateral sclerosis
